Organism: Homo sapiens
Source: KEA3, Cheng.KSIN library
Content: kinase-substrate interactions compiled by Cheng and colleagues

Substrates (20):
ANKS1A, ASAP2, BCL3, CEP250, ETF1, GPBP1, HCLS1, HLCS, IRF3, LZTS1, MAP3K8, NEUROD1, PPP5C, SRSF1, SRSF10, SRXN1, TRIM36, TRIP10, ZAP70, ZYX

Kinase: EPHA3 (EPH receptor A3)
